microRNA set: positive regulation of mesenchymal stem cell proliferation (GO:1902462)
Species: Rattus norvegicus
Database: miEAA, GO Annotations mature

microRNAs (1):
rno-miR-378a-5p
